Organism: Homo sapiens
Source: ChIP-Atlas target genes
Method: ChIP-seq peaks within 5 kb of the transcription start site, averaged over public experiments; at most 1,000 genes are listed

Genes ranked by mean peak score (74):
- C1orf198 (chromosome 1 open reading frame 198)
- NGB (neuroglobin)
- NTAQ1 (N-terminal glutamine amidase 1)
- ISG15 (ISG15 ubiquitin like modifier)
- AGRN (agrin)
- DUX4 (double homeobox 4)
- ZNF195 (zinc finger protein 195)
- CASP2 (caspase 2)
- MTRNR2L8 (MT-RNR2 like 8 (pseudogene))
- GPM6A (glycoprotein M6A)
- GPAT4 (glycerol-3-phosphate acyltransferase 4)
- KLC2 (kinesin light chain 2)
- MTRNR2L2 (MT-RNR2 like 2 (pseudogene))
- MSH3 (mutS homolog 3)
- DHFR (dihydrofolate reductase)
- LYPD4 (LY6/PLAUR domain containing 4)
- DMRTC2 (DMRT like family C2)
- CEP295NL (CEP295 N-terminal like)
- MDM4 (MDM4 regulator of p53)
- OGDH (oxoglutarate dehydrogenase)
- SEPTIN9 (septin 9)
- TARBP2 (TARBP2 subunit of RISC loading complex)
- MAP3K12 (mitogen-activated protein kinase kinase kinase 12)
- SPZ1 (spermatogenic leucine zipper 1)
- RGPD2 (RANBP2 like and GRIP domain containing 2)
- RGPD1 (RANBP2 like and GRIP domain containing 1)
- ATP5MGL (ATP synthase membrane subunit g like)
- PGS1 (phosphatidylglycerophosphate synthase 1)
- SLC22A16 (solute carrier family 22 member 16)
- SLAMF9 (SLAM family member 9)
- SIK3 (SIK family kinase 3)
- MTRNR2L1 (MT-RNR2 like 1 (pseudogene))
- CBARP (CACN subunit beta associated regulatory protein)
- ATP5F1D (ATP synthase F1 subunit delta)
- GPR141 (G protein-coupled receptor 141)
- CIMAP1D (CIMAP1 family member D)
- C16orf89 (chromosome 16 open reading frame 89)
- SLTM (SAFB like transcription modulator)
- YJU2 (YJU2 splicing factor homolog)
- R3HDM4 (R3H domain containing 4)
- KISS1R (KISS1 receptor)
- OR2AE1 (olfactory receptor family 2 subfamily AE member 1)
- TSNAX (translin associated factor X)
- RNF187 (ring finger protein 187)
- RAP1A (RAP1A, member of RAS oncogene family)
- AGPAT3 (1-acylglycerol-3-phosphate O-acyltransferase 3)
- CSRNP2 (cysteine and serine rich nuclear protein 2)
- CLDN7 (claudin 7)
- PEX12 (peroxisomal biogenesis factor 12)
- AP2B1 (adaptor related protein complex 2 subunit beta 1)
- ZNF415 (zinc finger protein 415)
- TCP11L1 (t-complex 11 like 1)
- SIPA1 (signal-induced proliferation-associated 1)
- RPF2 (ribosome production factor 2 homolog)
- RBPJ (recombination signal binding protein for immunoglobulin kappa J region)
- POLN (DNA polymerase nu)
- HAUS3 (HAUS augmin like complex subunit 3)
- COX18 (cytochrome c oxidase assembly factor COX18)
- SGSM3 (small G protein signaling modulator 3)
- PRKDC (protein kinase, DNA-activated, catalytic subunit)
- MCM4 (minichromosome maintenance complex component 4)
- CYP4F11 (cytochrome P450 family 4 subfamily F member 11)
- MTRNR2L9 (MT-RNR2 like 9 (pseudogene))
- PMF1-BGLAP (PMF1-BGLAP readthrough)
- PMF1 (polyamine modulated factor 1)
- NPAS1 (neuronal PAS domain protein 1)
- LSMEM2 (leucine rich single-pass membrane protein 2)
- RHOV (ras homolog family member V)
- TMSB4Y (thymosin beta 4 Y-linked)
- GJB6 (gap junction protein beta 6)
- CYSLTR2 (cysteinyl leukotriene receptor 2)
- SCGB1C2 (secretoglobin family 1C member 2)
- L3MBTL4 (L3MBTL histone methyl-lysine binding protein 4)
- OR2T1 (olfactory receptor family 2 subfamily T member 1)

Factor: SRCAP (Snf2 related CREBBP activator protein)
